Compound: ML243 Analog
Species: Homo sapiens
Database: Probes & Drugs

Targets (8):
- AMPC: biochemical pActivity 5.65
- NFKB1 (nuclear factor kappa B subunit 1): biochemical pActivity 5.36
- NFKB2 (nuclear factor kappa B subunit 2): biochemical pActivity 5.36
- NPC1 (NPC intracellular cholesterol transporter 1): biochemical pActivity 6.35
- RAB9A (RAB9A, member RAS oncogene family): biochemical pActivity 6.3
- RELA (RELA proto-oncogene, NF-kB subunit): biochemical pActivity 5.36
- RORC (RAR related orphan receptor C): biochemical pActivity 4.97
- SMN1 (survival of motor neuron 1, telomeric): biochemical pActivity 6.3
